Mouse Motor Cortex-cross-species cluster-Vip+ GABAergic Neuron 1
Mus musculus, Enrichr library Azimuth 2023

Set type: marker genes of a cell type
Resource: https://azimuth.hubmapconsortium.org/

Genes (9):
- Brinp3 (bone morphogenetic protein/retinoic acid inducible neural specific 3)
- Cntnap2 (contactin associated protein-like 2)
- Fstl5 (follistatin-like 5)
- Gpc6 (glypican 6)
- Kcnip4 (Kv channel interacting protein 4)
- Sdk1 (sidekick cell adhesion molecule 1)
- Sobp (sine oculis binding protein)
- Sorcs3 (sortilin-related VPS10 domain containing receptor 3)
- Zfp804a (zinc finger protein 804A)
